Organism: Homo sapiens
Source: Harmonizome dataset GO Biological Process Annotations 2025
Set type: biological process
Association: gene-biological process associations from curated gene annotations
Measurement: association by literature curation

Genes (26):
APBA3 ATP5IF1 CAMK2A CAND1 CCAR2 DLC1 GZMA IFIT1 MT3 NES NOSIP NOTCH1 NT5DC2 OXA1L PARP9 PHPT1 PLN PPP1R12A PRDX5 SERPINA5 SERPINB3 SLN TIMP1 TMBIM1 TMLHE
TP53

Gene list: negative regulation of catalytic activity
Any process that stops or reduces the activity of an enzyme. (Gene Ontology, GO_0043086)
Link: http://amigo.geneontology.org/amigo/term/GO:0043086
